Disease: autosomal dominant nonsyndromic deafness 77
Species: Xenopus tropicalis
Database: Alliance of Genome Resources disease annotations
Description: An autosomal dominant nonsyndromic deafness that has material basis in heterozygous mutation in the ABCC1 gene on chromosome 16p13.11.
Identifier: DOID:0112168
Synonyms: ABCC1-RELATED CONDITION; autosomal dominant deafness 77; DFNA77; HEARING LOSS, AUTOSOMAL DOMINANT 77
Parent terms: is a autosomal dominant nonsyndromic deafness
Evidence codes: IEA electronic annotation

Associated genes (1):
- abcc1 (ATP binding cassette subfamily C member 1): implicated via orthology, IEA based on ABCC1 (Hsa)
